# hypoxanthine transport

Organism: Aspergillus nidulans FGSC A4
Source: Gene Ontology annotations
Aspect: biological process
Evidence codes: IMP mutant phenotype

The directed movement of hypoxanthine, 6-hydroxypurine, into, out of or within a cell, or between cells, by means of some agent such as a transporter or pore.

Genes annotated directly (1):
- azgA (protein azgA): acts upstream of or within, IMP PMID:6025432

Identifier: GO:0035344
Synonyms: 6-hydroxypurine transport; hypoxanthine transmembrane transport
Parent terms: is a purine nucleobase transport
